Organism: Candida tropicalis MYA-3404
Source: Gene Ontology annotations
Aspect: cellular component
Evidence codes: IEA electronic annotation

Genes annotated directly (1):
- ATP3: part of, IEA

GO term: proton-transporting ATP synthase complex
A proton-transporting two-sector ATPase complex that catalyzes the phosphorylation of ADP to ATP during oxidative phosphorylation. The complex comprises a membrane sector (F0) that carries out proton transport and a cytoplasmic compartment sector (F1) that catalyzes ATP synthesis by a rotational mechanism; the extramembrane sector (containing 3 a and 3 b subunits) is connected via the d-subunit to the membrane sector by several smaller subunits. Within this complex, the g and e subunits and the 9-12 c subunits rotate by consecutive 120 degree angles and perform parts of ATP synthesis. This movement is driven by the hydrogen ion electrochemical potential gradient.
Identifier: GO:0045259
Synonyms: F1-F0 complex; hydrogen-translocating F-type ATPase complex; hydrogen-transporting ATP synthase complex
Parent terms: is a proton-transporting two-sector ATPase complex; is a cation channel complex; is a respiratory chain complex; is a catalytic complex
